Organism: Homo sapiens
Source: miEAA, NPInter mature

microRNAs (39):
hsa-miR-106a-3p hsa-miR-106b-3p hsa-miR-1226-3p hsa-miR-125a-3p hsa-miR-17-3p hsa-miR-1911-3p hsa-miR-1915-3p hsa-miR-193b-3p hsa-miR-208a-3p hsa-miR-208b-3p hsa-miR-20a-3p hsa-miR-20b-3p hsa-miR-2115-3p hsa-miR-219a-2-3p hsa-miR-30c-1-3p hsa-miR-30c-2-3p hsa-miR-3125 hsa-miR-338-3p hsa-miR-33b-3p hsa-miR-4263 hsa-miR-4270 hsa-miR-4279 hsa-miR-466 hsa-miR-499a-3p hsa-miR-515-3p
hsa-miR-519d-3p hsa-miR-519e-3p hsa-miR-520f-3p hsa-miR-520g-3p hsa-miR-520h hsa-miR-526b-3p hsa-miR-548u hsa-miR-552-3p hsa-miR-613 hsa-miR-617 hsa-miR-877-3p hsa-miR-888-3p hsa-miR-93-3p hsa-miR-936

microRNA set: CENPF
